GO term: GDF15-GFRAL signaling pathway
Species: Danio rerio
Database: Gene Ontology annotations
Description: The series of molecular signals initiated by GDF15 binding to GFRAL coreceptor, triggering RET autophosphorylation and activation, in response to stress.
Identifier: GO:0160144
Parent terms: is a cellular response to stress; is a glial cell-derived neurotrophic factor receptor signaling pathway
Aspect: biological process
Evidence codes: IBA biological aspect of ancestor

Genes annotated directly (1):
- gdf15 (growth differentiation factor 15): involved in, IBA
